Curated Gene Ontology annotations of one organism
Evidence codes: ISS sequence or structural similarity

sarcoplasm (cellular component, GO:0016528)
- MB (Myoglobin): located in, ISS

removal of superoxide radicals (biological process, GO:0019430)
- MB: involved in, ISS

nitrite reductase activity (molecular function, GO:0098809)
- MB: enables, ISS

oxygen carrier activity (molecular function, GO:0005344)
- MB: enables, ISS

peroxidase activity (molecular function, GO:0004601)
- MB: enables, ISS

Organism: Mesoplodon carlhubbsi
